Organism: Homo sapiens
Source: Harmonizome dataset Guide to Pharmacology Chemical Ligands of Receptors
Set type: ligand (chemical)
Association: receptor-ligand (chemical) associations by expert curation
Measurement: association by literature curation

Genes (3):
ADRB1, ADRB2, ADRB3

Gene list: isoprenaline
A secondary amino compound that is noradrenaline in which one of the hydrogens attached to the nitrogen is replaced by an isopropyl group. A sympathomimetic acting almost exclusively on beta-adrenergic receptors, it is used (mainly as the hydrochloride salt) as a bronghodilator and heart stimulant for the management of a variety of cardiac disorders. (Chemical Entities of Biological Interest Ontology, CHEBI_64317)
Link: http://www.guidetopharmacology.org/GRAC/LigandDisplayForward?ligandId=536
